PMC9987802-pone.0282564.s002.xlsx-ABAvsMTX up-GeneSymbol
Homo sapiens, Enrichr library Rummagene signatures

Study: PMC9987802
Set type: gene sets mined from supplementary tables of open-access papers
Resource: https://rummagene.com/

Labelled up (67):
- ACHE (acetylcholinesterase (Yt blood group))
- ADA (adenosine deaminase)
- ARHGAP10 (Rho GTPase activating protein 10)
- C2CD4B (C2 calcium dependent domain containing 4B)
- CCL18 (C-C motif chemokine ligand 18)
- CCL20 (C-C motif chemokine ligand 20)
- CCL3 (C-C motif chemokine ligand 3)
- CCL3L1 (C-C motif chemokine ligand 3 like 1)
- CCL3L3 (C-C motif chemokine ligand 3 like 3)
- CCL4 (C-C motif chemokine ligand 4)
- CCL4L1 (C-C motif chemokine ligand 4 like 1)
- CCL4L2 (C-C motif chemokine ligand 4 like 2)
- CD40LG (CD40 ligand)
- CMSS1 (cms1 ribosomal small subunit homolog)
- CSF2 (colony stimulating factor 2)
- CSF3 (colony stimulating factor 3)
- CXCL5 (C-X-C motif chemokine ligand 5)
- CXCL6 (C-X-C motif chemokine ligand 6)
- CYB5R2 (cytochrome b5 reductase 2)
- DCXR (dicarbonyl and L-xylulose reductase)
- EMX1 (empty spiracles homeobox 1)
- EPB42 (erythrocyte membrane protein band 4.2)
- FASN (fatty acid synthase)
- FEZ1 (fasciculation and elongation protein zeta 1)
- GSTM3 (glutathione S-transferase mu 3)
- HLA-DQA1 (major histocompatibility complex, class II, DQ alpha 1)
- HLA-DQA2 (major histocompatibility complex, class II, DQ alpha 2)
- HOXB2 (homeobox B2)
- IL1A (interleukin 1 alpha)
- IL23A (interleukin 23 subunit alpha)
- IL6 (interleukin 6)
- KANK1 (KN motif and ankyrin repeat domains 1)
- KCNK15 (potassium two pore domain channel subfamily K member 15)
- KRTAP1-1 (keratin associated protein 1-1)
- KRTAP1-3 (keratin associated protein 1-3)
- KRTAP1-4 (keratin associated protein 1-4)
- KRTAP1-5 (keratin associated protein 1-5)
- KRTAP5-10 (keratin associated protein 5-10)
- KRTAP5-2 (keratin associated protein 5-2)
- KRTAP5-7 (keratin associated protein 5-7)
- LAYN (layilin)
- LCE1B (late cornified envelope 1B)
- LCE1C (late cornified envelope 1C)
- LCE1E (late cornified envelope 1E)
- LRRD1 (leucine rich repeats and death domain containing 1)
- LRRN3 (leucine rich repeat neuronal 3)
- MAB21L2 (mab-21 like 2)
- MMP10 (matrix metallopeptidase 10)
- MYB (MYB proto-oncogene, transcription factor)
- NEU4 (neuraminidase 4)
- NEURL1 (neuralized E3 ubiquitin protein ligase 1)
- PDE4DIP (phosphodiesterase 4D interacting protein)
- PKIA (cAMP-dependent protein kinase inhibitor alpha)
- PRSS36 (serine protease 36)
- PSAT1 (phosphoserine aminotransferase 1)
- PYCR1 (pyrroline-5-carboxylate reductase 1)
- RAC3 (Rac family small GTPase 3)
- RASIP1 (Ras interacting protein 1)
- RHBDL1 (rhomboid like 1)
- RHCG (Rh family C glycoprotein)
- SGPP2 (sphingosine-1-phosphate phosphatase 2)
- SHFL (shiftless antiviral inhibitor of ribosomal frameshifting)
- SLAMF1 (signaling lymphocytic activation molecule family member 1)
- TCL1A (TCL1 family AKT coactivator A)
- TFPI2 (tissue factor pathway inhibitor 2)
- TNF (tumor necrosis factor)
- TNFAIP6 (TNF alpha induced protein 6)
